Organism: Homo sapiens
Source: ChEA3 tissue library, skin
Content: genes co-expressed with the factor in samples of this tissue

Co-expressed genes (299):
BAZ2B, REL, RELCH, TIAM1, GAB1, UBN2, MYCBP2, MED13, CLIP1, ZC3H6, ATAD2B, EXPH5, RALGAPA1, MRTFB, DSC3, DICER1, ARAP2, LNPEP, BRAF, RORA, SYNE2, WDFY3, DSG1, ANKRD12, HIPK3,
SMG1, ARHGEF12, AFF1, ABLIM1, ARID1B, PLD1, DSC1, MAP3K2, KDM7A, NCOA2, DOCK9, CFLAR, BRWD1, PPM1L, VAV3, ATP11B, TTC39B, ATXN7, ITPR2, PCF11, CACNB4, HOOK3, KLF8, PNRC1, PLXDC2,
ELK4, FHIP1A, RC3H1, SESN3, KAT6A, ATG2B, NFAT5, XRN1, EMP2, SMARCA2, CNOT6L, MAP3K1, ARHGAP32, PIK3C2G, MARCHF1, VPS13D, TAOK1, UTRN, MBNL3, SACK1B, DDI2, ITSN2, KLF3, NFIB, ATF7IP,
FOXN3, CCSER2, SDR42E1, ANKHD1, SLC16A10, MED13L, TET3, BLTP1, PDZD2, TRIM33, ABCA12, NCOA3, NOTCH2NLA, BRD10, JMY, MACF1, FAM135A, RAPGEF5, NFATC3, SPTLC3, RALGAPA2, POF1B, DSP, PLEKHA1, PIK3C2B,
LY75, GAN, DAAM1, ATP10B, AKAP13, PTGER3, HLA-DQA1, FRYL, EXOC6B, KMT2C, MFSD6, TPRG1, ARL5A, IDE, MAST4, PALMD, MPP7, NCOA1, LRRC8B, KMT2E, TNRC6B, PTPN3, PRDM2, HLF, GCSAM,
LRBA, GAREM1, TAF1, RASGRP1, RABGAP1L, WDR26, CTNND1, ZC3H11A, DLG2, ZNF91, STRN, TC2N, PLEKHG1, FRMD4B, ASH1L, NEBL, MUC15, NIPBL, PGAP1, CLEC7A, UBR3, MEF2A, JAK2, MPV17L, ATP7A,
GRHL1, PPARGC1B, ZNF292, KDM3A, TSHZ2, BTAF1, SHPRH, ALPK1, ARFGEF1, TIGD1, MS4A6A, LPP, NIPAL1, ATP13A4, BCL11B, MON2, TMEM65, MCTP2, SMG1P1, SPOPL, ANK3, INO80D, KIAA1671, CPEB4, WDFY2,
HERC1, ZNF431, BRWD3, HEATR5B, ZNRF2, SELENOP, PARM1, AFTPH, PLEKHM3, CSF2RB, FGFR2, CLASP2, ZNF736, PRKCH, DENND4C, CENPC, CCDC186, NHLRC2, NPIPB4, ASXL2, CRYBG3, RBM33, TJP1, ZBTB37, HYCC2,
DDX17, ELOVL7, FBXW7, DDHD1, BCL11A, B4GALNT2, RREB1, P2RY14, NFIA, BCL2, SH3RF2, DOP1A, PATJ, VPS13A, SRD5A1, HECTD1, GRHL2, CEP350, EPS15, CNTNAP3, PPP1R12B, C1orf21, ANKRD17, MPEG1, MEGF9,
WNK1, INTS6L, CDON, PRRG4, TCP11L2, USP6NL, RNPC3, TULP4, EMB, NKTR, ADAM28, ZDHHC21, VPS36, ABCA6, RMND5A, ZNF280D, SMAD2, SVIL, NBPF19, PPP1R13B, WWP1, ESYT3, AC024560.3, PUM2, RAPGEF4,
CARINH, TEX9, KIAA1328, DYRK1A, HOMER2, PPP4R3B, N4BP2L2, VPS13B, NTRK2, TRPM7, TCAF2, SFT2D2, ETV3, EFCAB14, ZNF117, ABCA9, PANK3, CCSER1, PRSS48, ACOX1, EP300, TANC1, SP3, VPS13C, CHD2,
ATXN3, ABCC9, PTPRE, ITGA9, COBLL1, MCC, BAZ1A, SSH2, SNRK, SUCNR1, LDLRAD4, TNFRSF19, CCDC6, RP11-504P24.3, AGO3, APPL1, ITM2B, XCR1, RNF144B, PERP, SCEL, FGL2, LIPN, FOXO1

Transcription factor: TET2 (tet methylcytosine dioxygenase 2)
